caveolin-mediated endocytosis
Macaca mulatta, Gene Ontology annotations

An endocytosis process that begins when material is taken up into plasma membrane caveolae, which then pinch off to form endocytic caveolar carriers.

Identifier: GO:0072584
Synonyms: caveolae-dependent endocytosis; caveolae-mediated endocytosis; caveolin-dependent endocytosis
Parent terms: is a endocytosis; is a vesicle-mediated transport
Aspect: biological process
Evidence codes: IEA electronic annotation; ISS sequence or structural similarity

Genes annotated directly (3):
- MAPK1 (mitogen-activated protein kinase 1): involved in, IEA
- MAPK3 (mitogen-activated protein kinase 3): involved in, IEA
- MLC1 (modulator of VRAC current 1): involved in, ISS
